GO term: megasporogenesis
Species: Arabidopsis thaliana
Database: Gene Ontology annotations
Description: The process in which the megasporocyte undergoes meiosis, giving rise to four haploid megaspores in the nucellus.
Identifier: GO:0009554
Synonyms: megaspore development; megaspore mother cell meiosis; meiosis of the megasporocyte; meiotic division of the megasporocyte
Parent terms: is a plant-type sporogenesis; part of embryo sac development
Aspect: biological process
Evidence codes: IEA electronic annotation; IGI genetic interaction; IMP mutant phenotype

Genes annotated directly (14):
- ATB' BETA (Protein phosphatase 2A regulatory B subunit family protein): acts upstream of or within, IGI with ATB' ALPHA PMID:30061120
- TRN2 (Tetraspanin family protein): involved in, IMP PMID:21658947
- AGO9 (Argonaute family protein): acts upstream of or within, IMP PMID:25829442
- ATB' ALPHA (Protein phosphatase 2A regulatory B subunit family protein): acts upstream of or within, IGI with ATB' BETA PMID:30061120
- MYB22 (myb domain protein 22): involved in, IEA
- FLP (Duplicated homeodomain-like superfamily protein): involved in, IMP PMID:22915737; IEA
- WIH1 (cysteine-rich TM module stress tolerance protein): acts upstream of or within, IGI with WIH2 PMID:21658947
- SPL8 (squamosa promoter binding protein-like 8): acts upstream of or within, IMP PMID:12671094
- MOB1-like (Mob1/phocein family protein): acts upstream of or within, IMP PMID:21641974
- MYB88 (myb domain protein 88): involved in, IMP PMID:22915737; IEA
- AGP18 (arabinogalactan protein 18): acts upstream of or within, IMP PMID:23572547
- MYB100 (myb domain protein 100): involved in, IEA
- SAP (Transducin/WD40 repeat-like superfamily protein): acts upstream of or within, IMP PMID:10215627
- WIH2 (proline-rich family protein): acts upstream of or within, IGI with WIH1 PMID:21658947
